Organism: Homo sapiens
Source: Gene Ontology annotations
Aspect: molecular function
Evidence codes: IEA electronic annotation; ISS sequence or structural similarity; NAS non-traceable author statement

Genes annotated directly (2):
- PRKAA2 (protein kinase AMP-activated catalytic subunit alpha 2): enables, IEA; ISS
- PRKAA1 (protein kinase AMP-activated catalytic subunit alpha 1): enables, IEA; ISS

Complexes and other annotated entities (6):
- AMPK complex, alpha2-beta1-gamma1 variant: enables, NAS PMID:2369897
- AMPK complex, alpha2-beta2-gamma1 variant: enables, NAS PMID:2369897
- AMPK complex, alpha1-beta1-gamma1 variant: enables, NAS PMID:30478170
- AMPK complex, alpha1-beta1-gamma2 variant: enables, NAS PMID:2369897
- AMPK complex, alpha2-beta2-gamma3 variant: enables, NAS PMID:2369897
- AMPK complex, alpha1-beta2-gamma1 variant: enables, NAS PMID:2369897

GO term: [hydroxymethylglutaryl-CoA reductase (NADPH)] kinase activity
Catalysis of the reaction: [3-hydroxy-3-methylglutaryl-CoA reductase (NADPH)] + ATP = [3-hydroxy-3-methylglutaryl-CoA reductase (NADPH)] phosphate + ADP.
Identifier: GO:0047322
Parent terms: is a protein serine/threonine kinase activity
